increased quadriceps weight
Mus musculus, Mouse Genome Informatics, Mammalian Phenotype annotations of single-gene genotypes

increase in the weight of the group of four muscles (rectus femoris, vastus intermedius, vastus lateralis, and vastus medialis) which extend down the front of the thigh and are the major extensors of the knee joint

Identifier: MP:0010226
Synonyms: increased quadriceps extensor weight; increased quadriceps femoris weight; increased quadriceps muscle weight; increased quads weight
Parent terms: is a abnormal quadriceps weight

Genes whose perturbation gives this phenotype (10):
- Dmd (dystrophin, muscular dystrophy): Dmd<mdx>/Dmd<mdx> PMID:20304955
- Igfbp3 (insulin-like growth factor binding protein 3): Igfbp3<tm1Lex>/Igfbp3<tm1Lex> PMID:20926583
- Inhba (inhibin beta-A): Inhba<tm1Zuk>/Inhba<+> PMID:20810712
- Kbtbd13 (kelch repeat and BTB (POZ) domain containing 13): Kbtbd13<tm1.1Coeo>/Kbtbd13<tm1.1Coeo> PMID:31671076
- Mstn (myostatin): Mstn<tm1Sjl>/Mstn<tm1Sjl> PMID:12704695; Mstn<lean>/Mstn<lean> PMID:19208906
- Sspn (sarcospan): Sspn<tm1Kcam>/Sspn<tm1Kcam> PMID:22798625
- Syisl (Synpo2 intron sense-overlapping lncRNA): Syisl<em1Bzuo>/Syisl<em1Bzuo> PMID:30279181
- Tmem182 (transmembrane protein 182): Tmem182<em1Cya>/Tmem182<em1Cya> PMID:34427057
- Trim55 (tripartite motif-containing 55): Trim55<tm1Slbt>/Trim55<tm1Slbt> PMID:18157088
- Trim63 (tripartite motif-containing 63): Trim63<tm1Slbt>/Trim63<tm1Slbt> PMID:18157088
